# GO0044344 cellular response to fibroblast growth factor stimulus

Organism: Mus musculus
Source: miEAA, miRWalk GO mature

microRNAs (5):
- mmu-miR-181a-5p
- mmu-miR-7b-5p
- mmu-miR-182-5p
- mmu-miR-324-3p
- mmu-miR-9-5p
